# procentriole replication complex

Organism: Bos taurus
Source: Gene Ontology annotations
Aspect: cellular component
Evidence codes: IEA electronic annotation

A protein complex that acts as a chaperone or scaffold for centriolar proteins during the maturation of the procentriole. Some of its members may become integrated into the growing centriole. Examples are the CPAP(CENPJ)-STIL complex, CEP192-PLK4 complex or CEP152-PLK4 complex in vertebrates.

Genes annotated directly (3):
- SASS6 (SAS-6 centriolar assembly protein): part of, IEA
- SEH1L (SEH1 like nucleoporin): part of, IEA
- STIL (STIL centriolar assembly protein): part of, IEA

Identifier: GO:0120099
Parent terms: is a protein-containing complex; part of cytoplasm
